ceramide metabolic process (GO:0006672)
Caenorhabditis elegans, WormEnrichr library GO Biological Process 2018

Set type: genes annotated to a Gene Ontology biological process

Genes (13):
- asm-1 (Sphingomyelin phosphodiesterase 1)
- asm-2 (Sphingomyelin phosphodiesterase 2)
- asm-3 (Putative sphingomyelin phosphodiesterase asm-3;Sphingomyelin phosphodiesterase)
- F33D4.4 (Putative sphingolipid delta(4)-desaturase)
- F53B1.2 (Sphingomyelin synthase-related 1)
- hyl-1 (Ceramide synthase hyl-1;TLC domain-containing protein)
- hyl-2 (Ceramide synthase hyl-2)
- lagr-1 (putative ceramide synthase lagr-1)
- sms-1 (Phosphatidylcholine:ceramide cholinephosphotransferase 1)
- sms-2 (Phosphatidylcholine:ceramide cholinephosphotransferase 2)
- sms-3 (Putative phosphatidylcholine:ceramide cholinephosphotransferase 3;Sphingomyelin synthase-like domain-containing protein)
- sms-5 (Sphingomyelin synthase-related 2)
- ttm-5 (Putative sphingolipid delta(4)-desaturase/C4-monooxygenase)
